Disease: Leukemia, Radiation-Induced
Species: Homo sapiens
Database: DisGeNET, all sources
UMLS: C0023488
Class: Neoplastic Process

Score below 0.1, mostly text-mined (6):
BCR, HTN1, KRAS, VIS1, HEXIM1, DHDH
